microtubule binding
Sus scrofa, Gene Ontology annotations

Binding to a microtubule, a filament composed of tubulin monomers.

Identifier: GO:0008017
Parent terms: is a tubulin binding
Child terms with annotated genes: microtubule plus-end binding (14); microtubule minus-end binding (7)
Aspect: molecular function
Evidence codes: IBA biological aspect of ancestor; IEA electronic annotation; ISS sequence or structural similarity

Genes annotated directly (7):
- ARHGEF2 (Rho/Rac guanine nucleotide exchange factor 2): enables, IEA; ISS
- ARL3 (ADP ribosylation factor like GTPase 3): enables, ISS
- BIRC5 (baculoviral IAP repeat containing 5): enables, ISS
- GAPDH (glyceraldehyde-3-phosphate dehydrogenase): enables, ISS
- GAS2L1 (growth arrest specific 2 like 1): enables, IEA; ISS
- SPAST (spastin): enables, IEA; ISS
- SPC24 (SPC24 component of NDC80 kinetochore complex): contributes to, IBA

Genes annotated directly: enables, IEA; IBA (56):
A0A287AYW1, APC, APC2, CCDC181, CENPE, CEP57, CEP57L1, DCDC1, DST, F1SBY7, FMN1, HOOK2, HOOK3, KIF12, KIF15, KIF16B, KIF17, KIF18A, KIF18B, KIF19, KIF1C, KIF20A, KIF20B, KIF21A, KIF22,
KIF23, KIF26A, KIF26B, KIF27, KIF2A, KIF2B, KIF2C, KIF3A, KIF3B, KIF3C, KIF5B, KIF5C, KIF7, KIF9, KIFC1, KIFC2, KIFC3, LOC110259833, MAP10, MAP1A, MAP1B, MAP1S, MAP2, MAP4, MAP6,
MAP6D1, PRC1, SAXO1, SAXO6, SKA1, SKA2

Genes annotated directly: enables, IBA (38):
- ABRAXAS1 (abraxas 1, BRCA1 A complex subunit)
- CCDC69 (coiled-coil domain containing 69)
- CCSER2 (coiled-coil serine rich protein 2)
- CGN (cingulin)
- DLGAP5 (DLG associated protein 5)
- DNAI7 (dynein axonemal intermediate chain 7)
- DNM1 (dynamin 1)
- DNM2 (dynamin 2)
- DNM3 (dynamin 3)
- EML3 (EMAP like 3)
- EML5 (EMAP like 5)
- EML6 (EMAP like 6)
- F1SMH1
- FGD4 (FYVE, RhoGEF and PH domain containing 4)
- GTSE1 (G2 and S-phase expressed 1)
- HAUS8 (HAUS augmin like complex subunit 8)
- KRIT1 (KRIT1 ankyrin repeat containing)
- LOC110258441
- MACO1 (macoilin 1)
- MAST2 (microtubule associated serine/threonine kinase 2)
- MTCL1 (microtubule crosslinking factor 1)
- MTCL2 (microtubule crosslinking factor 2)
- MTCL3 (MTCL family member 3)
- MTUS1 (microtubule associated scaffold protein 1)
- MX1 (MX dynamin like GTPase 1)
- MX2 (MX dynamin like GTPase 2)
- PSRC1 (proline and serine rich coiled-coil 1)
- REEP1 (receptor accessory protein 1)
- REEP3 (receptor accessory protein 3)
- REEP4 (receptor accessory protein 4)
- RMDN2 (regulator of microtubule dynamics 2)
- SPATA4 (spermatogenesis associated 4)
- SPIRE1 (spire type actin nucleation factor 1)
- SPIRE2 (spire type actin nucleation factor 2)
- TOGARAM2 (TOG array regulator of axonemal microtubules 2)
- TPGS1 (tubulin polyglutamylase complex subunit 1)
- WASL (WASP like actin nucleation promoting factor)
- ZNF207 (zinc finger protein 207)

Genes annotated directly: enables, IEA (99):
- KIF1A (kinesin family member 1A)
- JAKMIP3 (Janus kinase and microtubule interacting protein 3)
- CFAP100 (cilia and flagella associated protein 100)
- GAS2 (growth arrest specific 2)
- PLK1 (polo like kinase 1)
- VAPB (VAMP associated protein B and C)
- MAP7D2 (MAP7 domain containing 2)
- FTCD (formimidoyltransferase cyclodeaminase)
- MACF1 (microtubule actin crosslinking factor 1)
- KATNBL1 (katanin regulatory subunit B1 like 1)
- NDRG1 (N-myc downstream regulated 1)
- CCDC13 (coiled-coil domain containing 13)
- RGS14 (regulator of G protein signaling 14)
- NUF2 (NUF2 component of NDC80 kinetochore complex)
- KIF6 (kinesin family member 6)
- FNTA (farnesyltransferase, CAAX box, subunit alpha)
- RAB11A (RAB11A, member RAS oncogene family)
- CEP350 (centrosomal protein 350)
- LUZP1 (leucine zipper protein 1)
- JAKMIP2 (janus kinase and microtubule interacting protein 2)
- CCP110 (centriolar coiled-coil protein 110)
- KIF21B (kinesin family member 21B)
- FES (FES proto-oncogene, tyrosine kinase)
- MID1 (midline 1)
- KATNAL1 (katanin catalytic subunit A1 like 1)
- KATNAL2 (katanin catalytic subunit A1 like 2)
- HDGFL3 (HDGF like 3)
- IFT54 (intraflagellar transport 54)
- KIF24 (kinesin family member 24)
- KATNIP (katanin interacting protein)
- MAPT (microtubule associated protein tau)
- HDAC6 (histone deacetylase 6)
- CENPV (centromere protein V)
- MARK4 (microtubule affinity regulating kinase 4)
- CAMSAP1 (calmodulin regulated spectrin associated protein 1)
- FAM161A (FAM161 centrosomal protein A)
- GAS2L3 (growth arrest specific 2 like 3)
- DRG1 (developmentally regulated GTP binding protein 1)
- KATNA1 (katanin catalytic subunit A1)
- CCDC61 (coiled-coil domain containing 61)
- CEP135 (centrosomal protein 135)
- CENPF (centromere protein F)
- KIF13B (kinesin family member 13B)
- CDK5RAP2 (CDK5 regulatory subunit associated protein 2)
- CAMSAP3 (calmodulin regulated spectrin associated protein family member 3)
- PRNP (prion protein)
- DRC4 (dynein regulatory complex subunit 4)
- NUMA1 (nuclear mitotic apparatus protein 1)
- MAPRE1 (microtubule associated protein RP/EB family member 1)
- CLASP2 (cytoplasmic linker associated protein 2)
- JMY (junction mediating and regulatory protein, p53 cofactor)
- SACK1D (scaffolding CK1 anchoring protein D)
- GAS2L2 (growth arrest specific 2 like 2)
- KATNB1 (katanin regulatory subunit B1)
- FHDC1 (FH2 domain containing 1)
- NDEL1 (nudE neurodevelopment protein 1 like 1)
- SPACA9 (sperm acrosome associated 9)
- POLB (DNA polymerase beta)
- CETN3 (centrin 3)
- TUBGCP5 (tubulin gamma complex component 5)
- MAST1 (microtubule associated serine/threonine kinase 1)
- CEP295 (centrosomal protein 295)
- SAXO2 (stabilizer of axonemal microtubules 2)
- RP1
- KIF13A (kinesin family member 13A)
- GJB6 (gap junction protein beta 6)
- NEIL2 (nei like DNA glycosylase 2)
- DCTN1 (dynactin subunit 1)
- CAMSAP2 (calmodulin regulated spectrin associated protein family member 2)
- CEP44 (centrosomal protein 44)
- KIF4A (kinesin family member 4A)
- ENKD1 (enkurin domain containing 1)
- RACGAP1 (Rac GTPase activating protein 1)
- BCL2L11 (BCL2 like 11)
- SBDS (SBDS ribosome maturation factor)
- A0A287AQA7
- A0A8W4FGX9
- KIF14 (kinesin family member 14)
- NDE1 (nudE neurodevelopment protein 1)
- MAPRE2 (microtubule associated protein RP/EB family member 2)
- SPAG5 (sperm associated antigen 5)
- KIF1B (kinesin family member 1B)
- TUBGCP6 (tubulin gamma complex component 6)
- EZR (ezrin)
- KIF5A (kinesin family member 5A)
- MAPRE3 (microtubule associated protein RP/EB family member 3)
- DCX (doublecortin)
- WDR90 (WD repeat domain 90)
- WHAMM (WASP homolog associated with actin, golgi membranes and microtubules)
- DIAPH3 (diaphanous related formin 3)
- CLIP3 (CAP-Gly domain containing linker protein 3)
- NDC80 (NDC80 kinetochore complex component)
- SPAG8 (sperm associated antigen 8)
- CAPN6 (calpain 6)
- KIF11 (kinesin family member 11)
- JAKMIP1 (janus kinase and microtubule interacting protein 1)
- CETN2 (centrin 2)
- SSNA1 (SS nuclear autoantigen 1)
- SKA3 (spindle and kinetochore associated complex subunit 3)

Genes annotated directly: enables, IBA; IEA (19):
ABRAXAS2, CCDC170, CCDC66, CCDC88A, CCDC88C, CCSAP, CFAP157, CKAP5, CLASP1, EML1, EML2, FSD1, MAP9, MID2, MTUS2, NME8, NUSAP1, PAFAH1B1, RMDN3

Further genes annotated to more specific terms (8):
- CLIP1 (CAP-Gly domain containing linker protein 1)
- HAUS4 (HAUS augmin like complex subunit 4)
- TBCB (tubulin folding cofactor B)
- KNSTRN (kinetochore localized astrin (SPAG5) binding protein)
- TUBGCP3 (tubulin gamma complex component 3)
- CLIP2 (CAP-Gly domain containing linker protein 2)
- CLIP4 (CAP-Gly domain containing linker protein family member 4)
- HAUS7 (HAUS augmin like complex subunit 7)
